ventricular hypertrophy
Homo sapiens, Harmonizome dataset HPO Gene-Disease Associations

Enlargement of the cardiac ventricular muscle tissue with increase in the width of the wall of the ventricle and loss of elasticity. Ventricular hypertrophy is clinically differentiated into left and right ventricular hypertrophy. (Human Phenotype Ontology, HP_0001714)

Link: http://compbio.charite.de/hpoweb/showterm?id=HP:0001714
Set type: phenotype
Association: gene-phenotype associations by mapping disease genes to disease phenotypes
Measurement: association by data aggregation

Genes (53):
- ABCA1 (ATP binding cassette subfamily A member 1)
- ABCC9 (ATP binding cassette subfamily C member 9)
- ACTC1 (actin alpha cardiac muscle 1)
- AGL (amylo-alpha-1,6-glucosidase and 4-alpha-glucanotransferase)
- AIP (AHR interacting HSP90 co-chaperone)
- ARL6 (ARF like GTPase 6)
- B3GAT3 (beta-1,3-glucuronyltransferase 3)
- BBS1 (Bardet-Biedl syndrome 1)
- BBS10 (Bardet-Biedl syndrome 10)
- BBS12 (Bardet-Biedl syndrome 12)
- BBS2 (Bardet-Biedl syndrome 2)
- BBS4 (Bardet-Biedl syndrome 4)
- BBS5 (Bardet-Biedl syndrome 5)
- BBS7 (Bardet-Biedl syndrome 7)
- BBS9 (Bardet-Biedl syndrome 9)
- BMPR2 (bone morphogenetic protein receptor type 2)
- CACNA1D (calcium voltage-gated channel subunit alpha1 D)
- CEP290 (centrosomal protein 290)
- CHST3 (carbohydrate sulfotransferase 3)
- COQ9 (coenzyme Q9)
- COX7B (cytochrome c oxidase subunit 7B)
- DTNA (dystrobrevin alpha)
- EPG5 (ectopic P-granules 5 autophagy tethering factor)
- FKRP (fukutin related protein)
- GLA (galactosidase alpha)
- GNAS (GNAS complex locus)
- GYS1 (glycogen synthase 1)
- IFT27 (intraflagellar transport 27)
- JPH2 (junctophilin 2)
- LDB3 (LIM domain binding 3)
- LZTFL1 (leucine zipper transcription factor like 1)
- MKKS (MKKS centrosomal shuttling protein)
- MKS1 (MKS transition zone complex subunit 1)
- MYOZ2 (myozenin 2)
- NEXN (nexilin F-actin binding protein)
- NKX2-5 (NK2 homeobox 5)
- NOTCH1 (notch receptor 1)
- PLN (phospholamban)
- POMT2 (protein O-mannosyltransferase 2)
- SCN5A (sodium voltage-gated channel alpha subunit 5)
- SGCG (sarcoglycan gamma)
- SLC25A20 (solute carrier family 25 member 20)
- SLC2A10 (solute carrier family 2 member 10)
- SMAD3 (SMAD family member 3)
- SSTR5 (somatostatin receptor 5)
- STAMBP (STAM binding protein)
- TNNI3 (troponin I3, cardiac type)
- TNNT2 (troponin T2, cardiac type)
- TPK1 (thiamin pyrophosphokinase 1)
- TRIM32 (tripartite motif containing 32)
- TTC8 (tetratricopeptide repeat domain 8)
- VPS33B (VPS33B late endosome and lysosome associated)
- WDPCP (WD repeat containing planar cell polarity effector)
